PMC2516358__F7
Homo sapiens, Harmonizome dataset PFOCR Pathway Figure Associations 2024

Time ordered sequential events control cellular decision of migration (Pathway Figure Optical Character Recognition, )

Study: PMC2516358
Link: https://pfocr.wikipathways.org/figures/PMC2516358__F7.html
Set type: pathway
Association: protein-pathway associations extracted from figures in published literature
Measurement: association by literature curation

Genes (8):
AKAP12, DHRS9, EGR1, ERRFI1, FOS, HGF, PLAU, PTGS2
